ZNF365 (Homo sapiens): relations recorded in curated interaction databases

ZNF365 interacts with APP (BioGRID) [PMID 21244100, 21832049]; BRAF (BioGRID) [PMID 33961781]; CEP250 (BioGRID) [PMID 33961781]; DISC1 (IntAct/BioGRID) [PMID 17043677, 31413325, 33961781]; DSCAM (IntAct) [PMID 35914814]; DYRK1A (IntAct) [PMID 35914814]; EPS15L1 (BioGRID) [PMID 33961781]; FMR1 (IntAct) [PMID 31413325]; GRIPAP1 (BioGRID) [PMID 33961781]; HNF1A (BIND) [PMID 14988562]; KIAA1549 (BioGRID) [PMID 33961781]; MAPT (IntAct) [PMID 32812023]; MRE11 (BioGRID) [PMID 23966166]; NDE1 (IntAct/HPRD) [PMID 16682949]; NDEL1 (IntAct) [PMID 16682949]; NRIP1 (IntAct) [PMID 35914814]; PARP1 (BioGRID) [PMID 23966166]; PIBF1 (BioGRID) [PMID 33961781]; RABGAP1L (BioGRID) [PMID 33961781]; SASS6 (BioGRID) [PMID 33961781]; TRAF7 (BioGRID) [PMID 33961781]; VDAC3 (IntAct/BioGRID) [PMID 30021884].
ZNF365 is in a complex with DISC1 (CORUM) [PMID 19191256].